Organism: Mus musculus
Source: MSigDB 2026.2.Mm, Mammalian Phenotype Ontology

Members (20):
- Gcgr (glucagon receptor)
- Ins2 (insulin II)
- Rims2 (regulating synaptic membrane exocytosis 2)
- Cacna1d (calcium channel, voltage-dependent, L type, alpha 1D subunit)
- Mir375 (microRNA 375)
- Dnajb9 (DnaJ heat shock protein family (Hsp40) member B9)
- Aldh1b1 (aldehyde dehydrogenase 1 family, member B1)
- Pcsk2 (proprotein convertase subtilisin/kexin type 2)
- Tsc22d3 (TSC22 domain family, member 3)
- Lepr (leptin receptor)
- Kcnh6 (potassium voltage-gated channel, subfamily H (eag-related), member 6)
- Rapgef3 (Rap guanine nucleotide exchange factor (GEF) 3)
- Pdx1 (pancreatic and duodenal homeobox 1)
- Paupar (Pax6 upstream antisense RNA)
- Fah (fumarylacetoacetate hydrolase)
- Eif2ak3 (eukaryotic translation initiation factor 2 alpha kinase 3)
- G6pc3 (glucose 6 phosphatase, catalytic, 3)
- Gls2 (glutaminase 2 (liver, mitochondrial))
- Sec61a1 (SEC61 translocon subunit alpha 1)
- Nkx2-2 (NK2 homeobox 2)

Gene set: MP_INCREASED_PANCREATIC_ALPHA_CELL_NUMBER
increase in the number of the cells of the pancreas that secrete glucagon
Exact source: MP:0009176
